Disease: Marfan syndrome
Species: Homo sapiens
Database: Rat Genome Database disease ontology annotations
Description: A connective tissue disease that is characterized by tall stature, elongated extremities, mitral valve prolapse, aortic dilatation, aortic dissection, and subluxation of the lens.
Identifier: DOID:14323
Synonyms: Marfan's syndrome; Marfans syndrome; Marfan syndrome, type I; MFS; MFS1
Parent terms: is a bone development disease; is a congenital heart disease; is a syndrome; is a aortic disease; is a eye disease; is a genetic disease; is a Multiple Abnormalities
Child terms with annotated genes: Loeys-Dietz syndrome (13); syndromic X-linked intellectual disorder Lujan-Fryns-type (1); Marfan Syndrome Type 2 (2); Marfanoid Hypermobility Syndrome (5); Marfan Lipodystrophy Syndrome (1); Marfanoid Mental Retardation Syndrome, Autosomal (61); Shprintzen-Goldberg Craniosynostosis (4); Marfan Syndrome, Autosomal Recessive (1); INTELLECTUAL DEVELOPMENTAL DISORDER, X-LINKED, SYNDROMIC, HACKMANN-DI DONATO TYPE (1)
Evidence codes: EXP inferred from experiment; IAGP association of genotype and phenotype; IEP expression pattern; ISO sequence orthology; ISS sequence or structural similarity

Genes annotated directly (26):
- MYLK (myosin light chain kinase): IAGP from ClinVar PMID:28492532
- MMP9 (matrix metallopeptidase 9): EXP from CTD PMID:18178469 | treatment, ISO PMID:18178469
- SOD2 (superoxide dismutase 2): EXP from CTD PMID:25101153
- MMP14 (matrix metallopeptidase 14): IEP PMID:16820601
- COL3A1 (collagen type III alpha 1 chain): IAGP from ClinVar PMID:25741868
- NOS2 (nitric oxide synthase 2): EXP from CTD PMID:25101153
- FLNA (filamin A): IAGP from ClinVar PMID:28492532
- TGFBR1 (transforming growth factor beta receptor 1): IAGP from ClinVar; IAGP from ClinVar PMID:16596670; IAGP from ClinVar PMID:25741868
- CAT (catalase): EXP from CTD PMID:25101153
- MMP2 (matrix metallopeptidase 2): EXP from CTD PMID:18178469; IEP PMID:16820601 | treatment, ISO PMID:18178469
- COL5A2 (collagen type V alpha 2 chain): IAGP from ClinVar PMID:25741868; IAGP from ClinVar PMID:28492532
- LTBP2 (latent transforming growth factor beta binding protein 2): IAGP from ClinVar; IAGP from ClinVar PMID:19361779
- MUS81 (MUS81 structure-specific endonuclease subunit): ISS from MouseDO
- TIMP2 (TIMP metallopeptidase inhibitor 2): IEP PMID:16820601
- FBN1 (fibrillin 1): EXP from CTD PMID:15235604; IAGP from ClinVar; IAGP from OMIM; 188 more | severity, IAGP PMID:26787436 | treatment, IAGP PMID:25613431
- NOTCH1 (notch receptor 1): IAGP from ClinVar PMID:15472075; IAGP from ClinVar PMID:25741868
- COL9A1 (collagen type IX alpha 1 chain): IAGP from ClinVar PMID:25741868
- FBN2 (fibrillin 2): IAGP from ClinVar PMID:16677079; IAGP from ClinVar PMID:25741868
- COL1A2 (collagen type I alpha 2 chain): IAGP from ClinVar PMID:15172002
- MMP12 (matrix metallopeptidase 12): IEP PMID:16820601
- MYH11 (myosin heavy chain 11): IAGP from ClinVar PMID:17666408; IAGP from ClinVar PMID:25741868
- LAMC1 (laminin subunit gamma 1): EXP from CTD PMID:25101153
- TGFBR2 (transforming growth factor beta receptor 2): EXP from CTD PMID:15235604; IAGP from ClinVar PMID:16791849; IAGP from ClinVar PMID:16928994; 2 more | susceptibility, IAGP PMID:15235604
- SOD1 (superoxide dismutase 1): EXP from CTD PMID:25101153
- COL11A1 (collagen type XI alpha 1 chain): IAGP from ClinVar PMID:25741868
- ACTA2 (actin alpha 2, smooth muscle): IAGP from ClinVar PMID:20689142

Further genes annotated to more specific terms (74):
- ABCA3 (ATP binding cassette subfamily A member 3)
- ACOX1 (acyl-CoA oxidase 1)
- AMFR (autocrine motility factor receptor)
- APOB (apolipoprotein B)
- ARID1A (AT-rich interaction domain 1A)
- ARID1B (AT-rich interaction domain 1B)
- ASXL3 (ASXL transcriptional regulator 3)
- ATP1A1 (ATPase Na+/K+ transporting subunit alpha 1)
- ATXN2L (ataxin 2 like)
- B3GLCT (beta 3-glucosyltransferase)
- BCL11A (BCL11 transcription factor A)
- BEGAIN (brain enriched guanylate kinase associated)
- CDH5 (cadherin 5)
- CERS2 (ceramide synthase 2)
- CHD3 (chromodomain helicase DNA binding protein 3)
- CHD8 (chromodomain helicase DNA binding protein 8)
- CIC (capicua transcriptional repressor)
- CIT (citron rho-interacting serine/threonine kinase)
- CLDN11 (claudin 11)
- CNP (2',3'-cyclic nucleotide 3' phosphodiesterase)
- COL6A3 (collagen type VI alpha 3 chain)
- CREBBP (CREB binding lysine acetyltransferase)
- DDX3X (DEAD-box helicase 3 X-linked)
- DKK3 (dickkopf Wnt signaling pathway inhibitor 3)
- DLG4 (discs large MAGUK scaffold protein 4)
- DSCAML1 (DS cell adhesion molecule like 1)
- DSP (desmoplakin)
- EFEMP1 (EGF-like fibulin extracellular matrix protein 1)
- EHMT1 (euchromatic histone lysine methyltransferase 1)
- EMILIN3 (elastin microfibril interfacer 3)
- FKBP8 (FKBP prolyl isomerase 8)
- GABRA1 (gamma-aminobutyric acid type A receptor subunit alpha1)
- GLT8D2 (glycosyltransferase 8 domain containing 2)
- KCNB1 (potassium voltage-gated channel subfamily B member 1)
- KIFBP (kinesin family binding protein)
- LOC130003959
- MED12 (mediator complex subunit 12)
- MED13L (mediator complex subunit 13L)
- MTREX (Mtr4 exosome RNA helicase)
- NEK9 (NIMA related kinase 9)
- NEU3 (neuraminidase 3)
- NF2 (NF2, moesin-ezrin-radixin like (MERLIN) tumor suppressor)
- NFIB (nuclear factor I B)
- NFIX (nuclear factor I X)
- NKAP (NFKB activating protein)
- NTMT2 (N-terminal Xaa-Pro-Lys N-methyltransferase 2)
- NUP205 (nucleoporin 205)
- PICALM (phosphatidylinositol binding clathrin assembly protein)
- PKD1L2 (polycystin 1 like 2 (gene/pseudogene))
- PNPLA6 (patatin like domain 6, lysophospholipase)
- RALGAPB (Ral GTPase activating protein non-catalytic subunit beta)
- RANBP10 (RAN binding protein 10)
- SACK1H (scaffolding CK1 anchoring protein H)
- SCN2A (sodium voltage-gated channel alpha subunit 2)
- SIDT1 (SID1 transmembrane family member 1)
- SKI (SKI proto-oncogene)
- SLC6A1 (solute carrier family 6 member 1)
- SMAD2 (SMAD family member 2)
- SMAD3 (SMAD family member 3)
- SPAG9 (sperm associated antigen 9)
- STK11 (serine/threonine kinase 11)
- TAF1 (TATA-box binding protein associated factor 1)
- TAPBPL (TAP binding protein like)
- TBR1 (T-box brain transcription factor 1)
- TGFB2 (transforming growth factor beta 2)
- TGFB3 (transforming growth factor beta 3)
- TMPO (thymopoietin)
- TMPO-AS1 (TMPO antisense RNA 1)
- TPCN2 (two pore segment channel 2)
- WSCD2 (WSC domain sialate O sulfotransferase 2)
- ZBTB18 (zinc finger and BTB domain containing 18)
- ZBTB20 (zinc finger and BTB domain containing 20)
- ZBTB46 (zinc finger and BTB domain containing 46)
- ZEB2 (zinc finger E-box binding homeobox 2)
